# early-onset progressive encephalopathy with brain atrophy and spasticity

Organism: Danio rerio
Source: Alliance of Genome Resources disease annotations
Evidence codes: IEA electronic annotation

An autosomal recessive intellectual developmental disorder characterized by microcephaly, global developmental delay, hearing loss, truncal hypotonia, appendicular spasticity, and dystonia and/or myoclonus that has material basis in homozygous or compound heterozygous mutation in the TRAPPC12 gene on chromosome 2p25.

Associated genes (1):
- trappc12 (trafficking protein particle complex subunit 12): implicated via orthology, IEA based on TRAPPC12 (Hsa)

Identifier: DOID:0070745
Synonyms: EARLY-ONSET PROGRESSIVE ENCEPHALOPATHY-HEARING LOSS-PONS HYPOPLASIA-BRAIN ATROPHY SYNDROME; PEBAS; PROGRESSIVE CHILDHOOD ENCEPHALOPATHY; TRAPPC12-related condition
Parent terms: is a autosomal recessive intellectual developmental disorder
